ganglioside metabolic process
Macaca mulatta, Gene Ontology annotations

The chemical reactions and pathways involving ceramide oligosaccharides carrying in addition to other sugar residues, one or more sialic acid residues.

Identifier: GO:0001573
Synonyms: ganglioside metabolism
Parent terms: is a ceramide metabolic process; is a glycosphingolipid metabolic process
Child terms with annotated genes: ganglioside biosynthetic process (15); ganglioside catabolic process (8)
Aspect: biological process
Evidence codes: IEA electronic annotation

Genes annotated directly (1):
- CLN6 (CLN6 transmembrane ER protein): involved in, IEA

Further genes annotated to more specific terms (23):
- A0A5F8A7H3
- B3GALT4 (beta-1,3-galactosyltransferase 4)
- B4GALNT1 (beta-1,4-N-acetyl-galactosaminyltransferase 1)
- B4GALT5 (beta-1,4-galactosyltransferase 5)
- B4GALT6 (beta-1,4-galactosyltransferase 6)
- GLB1 (galactosidase beta 1)
- GM2A (ganglioside GM2 activator)
- HEXA (hexosaminidase subunit alpha)
- HEXB (hexosaminidase subunit beta)
- NEU1 (neuraminidase 1)
- NEU2 (neuraminidase 2)
- NEU3 (neuraminidase 3)
- NEU4 (neuraminidase 4)
- ST3GAL1 (ST3 beta-galactoside alpha-2,3-sialyltransferase 1)
- ST3GAL2 (ST3 beta-galactoside alpha-2,3-sialyltransferase 2)
- ST3GAL3 (ST3 beta-galactoside alpha-2,3-sialyltransferase 3)
- ST6GALNAC3 (ST6 N-acetylgalactosaminide alpha-2,6-sialyltransferase 3)
- ST6GALNAC4 (ST6 N-acetylgalactosaminide alpha-2,6-sialyltransferase 4)
- ST6GALNAC5 (ST6 N-acetylgalactosaminide alpha-2,6-sialyltransferase 5)
- ST6GALNAC6 (ST6 N-acetylgalactosaminide alpha-2,6-sialyltransferase 6)
- ST8SIA2 (ST8 alpha-N-acetyl-neuraminide alpha-2,8-sialyltransferase 2)
- ST8SIA3 (ST8 alpha-N-acetyl-neuraminide alpha-2,8-sialyltransferase 3)
- ST8SIA4 (ST8 alpha-N-acetyl-neuraminide alpha-2,8-sialyltransferase 4)
